Organism: Drosophila melanogaster
Source: TFLink, small- and large-scale evidence (part 2 of 2)

Targets, continued:
Ccdc114 CG13933 CG34404 CG4269 COX7C ND-75 CG12929-RA TORIP CG15012 Arms sel mbm CG31717 RpL23 CG4282 CG2924 prominin-like CycB3 alph-RE mms4 CG18048 Cyp12b2 klu Grip128 PolE2
CG15117 Swip-1 Kr-h2 RhoGAP15B-RB CAHbeta CG13001 Not1-RE mad2 dpr17-RA Roc1a Bdbt CG42697 BHD CG15780 Efr bi gcl CG3777 wol Acsx1R Bulli Acsl-RA RpL3 Mcm10 HemK2
ash2 CG3085 MAPk-Ak2 ATPsynD vib Tsen54 Zwilch CG6299 CG34039-RA pita CG30346 CG5611 Lar CG5653 t-cup GstO1 Megf8 park betaCOP bsf CG31126 CG5445 PMCA CG9784 CG32301-RC
kraken Prosbeta1 Chpf epsilonCOP Mondo CCT4 dtn CG8289 l(1)G0020 PNUTS Ns3 Mur2B GPHR CG7675 Art3 CG2852 CG6479 Mettl3 RpL19 CG6937 px RpS13 Vlet CCT8 Prosalpha6
Tmhs Trxr1 CG9922 pon RN-tre Orai CG30387-RG frj mtsh CG34164 CG9304 Xxylt PDCD-5 CG10646 CG4318 eIF3k gro Trpgamma Mrtf ND-23 Try29F Rnp4F Rcd5 18w CG18549
SERCA Slbp imd PI31 CG17186 CG46385 Tsr1 Ltn1 COX6B Gale Acph-1 mars Pcmt CG17734 CG2972 Urod conv PRAS40 Cont Vsx2 rut CHOp24 Sar1 CG32708 ImpL2
CG40191 CG14232 Pdk msps drongo-RC ben Cdk7 Mocs2B CG10904 CG15432 CG10057 CG4174 gudu grh Lkb1 Cpr60D CG14235-RA scat CG5292 Fs(2)Ket mEFTs ari-2 pygo CG12929-RB CG31360
CG11771 Ptpa CG14968 Nnf1a Rac1 Etl1 IFT52 CG9067 Pfk CG14646 Naxe Pdp1 Rab7 mdu atms MESK2 Ugt35D1 hyx CG9215 CG31038-RC CG14656-RA mthl2 jigr1 Doa Nbr
CG17574 qkr58E-2 CG6429 Ir60e endos Vha16-1 Wdr37 CG13625 alphaKap4 CG31759-RC Bub3 CG32832 form3-RA CG33695 CG4884 nonC CG12986 CG33626 Prim2 Ufsp1 Hml CG13762-RB Caf1-180 Hil E2f2
CG1024 Atg17 CLIP-190 jb okr CG17168 Nup75 CG34140 CG11844-RB CG13551 Ero1L Nrg CG31999 ppl CG14450 cmet PyK p190 tud Alms1a Sfp24F Nin Rfx-RA pasi1 CG9107
CG14321-RA Las CG11198-RA Tpr2 foi CG8042 CG10249-RJ CG31637 Fas2 Gart dmt CG13192 Suv3 His3.3A CG13893 rdgBbeta sgll D2hgdh CG1316 Pgi CG32549-RA ecd CG14005 mnb CG14085
TMEM216 fbl Rbp1-like CG8675 lace sfl Prp19 Hr96 Rlb1 Adar bai SMC2 lwr CG14671 Golgin97 CG34005-RB CG14965 Pten 5-HT7 Atg9 mbc-RA Pfdn5 Vps20 E3 CG7600
CysRS Nup358 AP-2alpha CG14104 CG5757 nito MagR CG10543 betaGlu dgt1 Sirt7 YME1L Smox Lint-O p120ctn OstDelta slim dUTPase ClpX CG31064 CG30051-RC X11L Polr2F NANS CG4022
CG15525 SMC6 Mkrn1 Acox3 pst-RE rpk-RA CG33515-RA CG12121 CG6961 CG11927 CG5167 CG2162 CG17294 sta mRpS23 RpS3 bor Ntan1 CG10462 CG46281 pie Set2 CG13373 Prp40 Cdc6
CG3609 CG4239 mmy CG10864 mst alc CG3437 fru CG33635-RA Nf-YB Atg18b Shc Rab8 CG34213 ric8a RpS30 BORCS7 CG6204 shams CG11838-RB CG34345 Trp1 CG3862 Asator CG14223
Arp1 CG14641 Taf3 spir Sap47 TfIIFalpha CG12155 Ubc6 CG3065 PolA1 CG2747 Pask fdl bnl cin ND-49 CG14414 Cdc37 CG12713 CG5327 Ctr1A CG14817 CG3420 dlg1 COX5B
Mtr4 CG3594 muskelin alpha-Man-IIb tefu CG12128 CG8460 RfC4 botv CG7772 COX7AL ND-B8 CG2021 Nulp1 Tsp97E 4E-T Pex5 CG10177 CG42486 Obp47b Xrcc2 CG11444 Tango6 Ote Mccc1
ytr CG33111 snama CG11279 Sbat CG10405 Ufc1 l(2)37Cb corolla SCaMC san ldbr CG8204 bif CG14103 r CG4291 gammaCOP GlnRS cdi CG9068 mia-RA CG8034 ova CG5726
CtIP eIF3a CYLD tgo wcy gig EndoGI Smug ics Kap-alpha3 Vps52 e(y)3 EloA CG2059 Kif3C Pak3 p120ctn-RA Socs16D HUWE1 su(sable) Prosalpha5 timeout CG42391 loco form3
CG2224 Rim2 RpS9 fab1 bip2-RA PolE4 raw CG5822 Dp1 Wee1 CG4186 PAPLA1 zip Acf CG8405 CG16936-RA CG15484 mus304 oys SdhB BcDNA.GH06032 Rpt4-RA CG17568 Ca-beta CG5149
ck Pk92B-RC bur CG10186-RA shi CG5555 Serinc Crk Mvb12 Ogdh Tim9a Aps CG9646 ALiX pps Rga upSET CG1074 Mgstl-RA Mef2 CG14971 SMC1 CG4645 ND-B12 Marf1
garz GCS2alpha Tip60 alpha4GT1 koi-RA mxt Calr CG2247 orb-RD Kua CG17375-RA CG31410-RB CG34054-RA Pyroxd1 bcn92 CG13339-RA bt Rif1 CG42353 Usp30 alpha-PheRS CG2993 CG1647 CG12290 COX4
CG31626-RB RtGEF Dap160 Usf-RB CG9399 CG3335 Aats-lys-RC Sbf Hel89B asrij Vps13B CG15019 CG13369 CG10984 lncRNA:CR32368 Madm CG11815 CG10332 Sf3b2 Slc25A46a Tomosyn CG7484 Prp5 Tak1 CG15347-RB
CG17233 CG7208 CG11593 Mvd Ppat-Dpck Abi Liprin-beta CG2964 CG13603 CG17681-RA CG3356 Amun MCU CCT2 Uba1 roq CSN5 CG8520 Bruce CG32017 mthl1 Taf7 Sec22 beat-Ia CG4896
Syx16 CG1582 SH3PX1 Ets98B wda EMC5 RpS2 Dyrk3 Larp4B Es2 RhoGAP19D sicily Mur11Da HIP AgmNAT Esyt2 CG12159 Pus10 SelR Gli vlc fzr strat prd1 pdgy
Rpe Mkk4 Vsx1 CG5355 slo CG9988 CG5664 Lamp1 Naa30A RpL24-like dmpd AIMP1 CG10973 CG10512-RA MME1 CG9798 CG1468 shg CG12123 CG14805 CG17841 Pus7 Spf45 CG43190 br
Pkc98E CG31141 Hcf CCS-RB Rbcn-3A RpS17 VhaAC39-1 CG14321 BcDNA.GH03108 Obp56b SREBP CG45086 AIMP3 jet xit amx Smyd4-4 CG33691-RB p38b Paics dom cindr Ank Hrb87F Aladin
CG30428 cyst CG31619-RB CG5196 Pgant5 CG7724 unc-13 mask smg CG15747 PIG-M CG33523 Moe Duba Anp scra CG15739 Hmt4-20 CG10232 Lpin east-RB Pfdn1 CG32061 Nak CG9135
CG32554 Myo61F CG1360 grau UbcE2M His4:CG31611 Oatp74D Fdx1 CG31100 Dsp1 Dek Spt7 CG32679 Rab8-RA Syt14 MED14 Npc2b CG10283-RB CG9216 CG6409 Camta CG11679 Snx16 Nurf-38 frtz
Ptp10D CG1532 Atpalpha Adf1 CG31279 PGAP2 Ras85D dhd Wdr33 bam mura CanB rush CG1371 CG9150 CG9018 CG9775 CCT1 Rgk1 Lasp GNBP3 CG5273 CG15025 Mcm6 CG8004
ND-20 Eb1 Smg6 CG16903 rod Mst36Fa-RA Ilk ergic53 tacc-RA CG6178 brun Pi4KIIalpha Pisd Got1 Hecw Hydr1 CG15771 CG1910 Rpn10 CG9536 Men-b CG6040 CG14036-RA ninaG HERC2
CG15445 Psa-RA Lnk CG4080 tna-RB hay Lsm12a su(w[a]) CG11963-RB HP5-RB trio-RA Use1 Unc-76 S6KL CG7139 Caf1-55 chm GatC CG2875 COX7A CG17636-RA CG6425 CG12608 U2af50 Zip48C
pan Ssb-c31a qin trmt44 PIG-Wb CG11180 mi CG17145 CycE cyr CG16888 TBC1D23 hd Mst36Fa PPP4R2r Atg6 Lam Ptp61F DhpD Arpc3A CG8001 CG5116 CG32377-RA Atu wls
CG17612-RA Psa Top1 Magi Pif1A CG2931 Rca1 MED19 cass CG1632 eIF6 SRPK-RA ASPP CG12236 Vti1a Lint-1 CG7394 Srg3 Nf1 CG5767 Flacc YL-1 Vha68-1 Asap Polr2M
CG9986 CG5823 mRpL49 CG32473-RB Ubr3 alpha-Catr Gorab Patr-1 Gem3 cnn tyn Pli CG10949 CG13742 CG17078 CG6316 CG8446 IM18 crp modSP Pde11 Ranbp21 CG15237 PIG-V Muted
CG12219 CG32782-RC cpa Axs-RB Ge-1 CG10171 CG11360 Tdg Crag CG34179 Pgant6 mamo-RC hep CG17370-RC jagn CG34348 omd ana3 Polr1E CG8389 Rbf RFeSP BcDNA.GH02340 Cap-D2 Scgalpha
mRpL48 RabX6 CSN4 Prx6c ras CG2147 SelT LSm3 Hsdl2 CG46311 CG3808 CG10747 puf Vrp1-RE NFAT RpL7 CG45218 PGAP5 CG42833 Ppox U3-55K SdhBL Abp1 ph-d-RB CG31125
l(1)G0320 mRpL36 mei-S332 TBC1d7 brat sec24-RA Paris Tsp96F pkaap HIP-R TM9SF2 CG9344 Vamp7 mRpS25 Sf3b6 Nelf-E Anp32a Xpc Sws1 LanB1 alph CG14995 sov CG17977 CG10565
Usp15-31 CG31033-RE ND-ACP CG14647 Galphaq Gnf1 CG12194 CG3176 Marcal1 GstT3 Dhdds Tmf MTPAP CG14630 CG10151-RD Lerp-RA CG7800 Atac3 moi Sc2 ana1 Mgtor Sf3a2 pico Sec23
bbx Tpt Taf10 CG14657 Acyp CG12012 Caf1-105 CG10353 CG34148 CG4119 CG3652 uri wcd CG11180-RA CG4707 Zip89B sstn CG31064-RE UQCR-Q CG4558 CG12851 CG33093 CG16753 Catsup CG11597
ey Sec61gamma CG8155 Zdhhc8 Apt1 Pde8 Hasp galectin CG13912 RagA-B CG10353-RD cdi-RA Alg11 CG6324 CG3732 crn Alg14 ERR bic Rho1 sun Gp150 CG11964 wgn Nup54
CG5877 alpha-Spec Alp12 CG13806 l(3)05822 CG16787 mts CG1602 CG13560-RA CG32483 Rfx CG43954 Diap1 CG5500 Slh Prtl99C PolQ Sf3b3 Utx alien CG13097 CG15715 janB Rab3-GAP Rrp4
POLDIP2 Adat1 Grx5 CG17689-RA Uck Past1 CG17375 bchs CG8929 DCTN3-p24 Mfap1 prg Abcd3 mia CG12010 WRNexo CG33523-RD CG12299 RpL27 Ogg1 dsd Nedd8 raptor Lcp3 Stoml2
Cht11 Tsc1 CG15717 InR Ant2 Usp16-45 CG3156 CG1607 CG32133-RA Phf7 Gpdh1 brv3 Cpr49Ab mRpL13 ire-1-RC blot-RB cactin IleRS CG5346 Hsp110 CG9300 LanB2 Brca2 dod Mbs-RA
CG10340 Axn DnaJ-60 unc-13-RB CG4853 CG8206 Dh44 CG9636 M6 unc-119 CG12099 MFS14 ifc Rrp5 bel ZC3H3 EMC4 ArfGAP1 Gp210 mRpS2 mthl10 CG11367 CG13585 Dus1 CG8613
sob Acyp2 Tg Hsp60A Oatp30B CG11811 tsr Prosbeta6 EMC1 AdipoR ND-24 Mov10 GAPsec CG15742 ncm Debcl Prx3 Phs skpB-RA BcDNA:LD21794 CG45089 Usp2 CG14650 Ocrl Lerp
CG33632 Fadd Dpy-30L1 CG2310 Graf Reph Taf9 HDAC4 Lrrk Kank GstD11 pst Nse1 UQCR-14 CG13123 His3.3B LPCAT subdued Ubc4 galla-1 TrxT CG5323 neur TM9SF4 RNF220
CG15308-RB Ndf CG33958 egl ACC CG8379 Pka-C3 RpL30 bdwf qkr58E-3 cyp33 AspRS GLaz Rpp25 mTerf5 Rab26 RpL38 Zw CG44286 for Klp98A Diap2 CG33260-RB CG13531 Buffy
wuho PCID2 Scr CG13148 Sec10 kcc cac NELF-B Ype gzl CG32306-RD CG42245-RA chic Chchd3 BBS1-RA RpL8 CG17768 CG10494 Pdi CG4455 ash1 Wdfy2 CG15443 opa1-like-RA CG33170-RA
PolA2 Ace nrv2 Fbxo42 Dgkepsilon galla-2 Cap-G l(2)05714-RB CG12698 CG17385 TAF1B CG5114 PIG-Wa CG3226 Rack1 sei CG8036 ari-1 PIG-B CG14933 Scm CG10435 CG18213-RB MED28 GCS2beta
CG46312 Hinfp CG1703 CycD Best1 Arpc4 wek cv CG10026 pk RYBP Trax Ppa mei-P26 Det CG34279 AlstR-RB Pax CG9992 CG14322 CG13295 CG8478 Pgant3 CG7536 Sou
Sec24CD pic Gtp-bp 3 MICAL-like CG6005 Shrm Ggt-1 ppk29 Dd CG11035 Rpn11 tea Ih-RF CG8064 bun tkv CG3407 CG17019 CG9044 CG10194 Rhau Polr2I Nmt cpb
crc Tsp42Ee CG11597-RA Dip-C CG32019-RD Pez Cln7 CG33017 Pdcd4 Grip84 BcDNA.GH07921 croc Trp1-RB CG11352-RD CG13344-RA TTLL12 dro6-RA lectin-22C Rrp47 l(3)80Fg mh Kat60 Usp10 Tim17b1 CG3225
awd CG7755 sws RpS26 CG2765 Df31 CG14907-RB Arc42 CG43316 Pp4-19C CG5697 Argp CalpA mRNA-cap mio msk CG15609-RE melt Psn m-cup ScsbetaG Ance drongo CG32263-RA CG42245
Orc3 CG18065-RA Sxl Tsp66E Snx27 Polr2E Mctp Usp20-33 CG1492 crim CCT6 bonsai Rpp30 CG11882 Cyp1 CG11920 CG3008 CG42354 Piezo CG42724 nwk-RA CG11714 mdlc dgt6 CG42613
Mau2 flr tok GAA1 squ Arf4 CG11267 btz-RB CG11872-RA mRpL3 Vha68-2 HP1b MTA1-like ScpX Atg8a CG13837 Osbp CG3702 Ptp69D CG6983 velo CG32264-RE Dbct Pgant1 14-3-3zeta
ubl Tailor CG16908-RA Orc2 Nedd4 Cul5 SRPK-RC Hira heca Gmap CG32473 CG14876 CG7322 CG30394 Rpn2 CG11608 CG3625 KrT95D DNAlig1 CG32638 betaTub60D inaE CG32194 PNPase RhoGAP16F
RpS5a PIG-C CG6788 sdt-RB RhoGEF4 FANCI fl(2)d Irc CG44838 CG15814 p ced-6 Gprk2 U2af38 Rab39 BEAF-32 CG16804 dmrt93B kibra CG10874 tsu mRpL11 tank CG3793 cort
eIF2Bdelta CLS CG6843 CG34150 CG9288 CG10324 TfIIS Spred Axs Gmd trio-RE Hsc70-4 Vps33B cu psidin CG33017-RB Nup205 pps-RA Ehbp1 CG4459 Obp93a l(3)82Fd-RB Tbc1d15-17 Dredd pug
AnxB9 Rbcn-3B aft Spx MEP-1 mtTFB2 Mtl GlcAT-I CG5478 Iswi DPCoAC CG8026 CG42535 CG1998 CG5793 CG44303 Pi3K92E Hsepi Prosap CG42536 blw CG8778 CG32700 Syb RpL32
GstE12 osy roh Cdc45 Ccm3 CG13982 gdl CG11417 Rint1 MED7 msd1 SP1173 Invadolysin en CG14630-RA CG10874-RB CG17838-RF shu egr MYPT-75D CG44249 apt RpS15Aa CG32808 row
uno CG42554 Arp10 baz Ripalpha Mtch Tmem18 tzn raptor-RA CG7849 Usp47 RhoU eEF1delta mtSSB Saf-B Arts Csp CG13692 Cyp40 rg Slu7 mIF3 CCHa1-R Rev1 alpha-catenin-related-RA
Vml Klc Dbp45A mTor beta'COP CG15141 Mgstl SpdS Kdm5 Fem-1 orb2 GC1 CG11456 ND-ASHI CG32856 dia CG13084-RA Rpp21 CG11398 CG12811 Ntf-2r apt-RB CG33792 CG33047 CG6695
Ddx56 LysB Cdk2 CG12730 asp bves Tpi E2f1 sra Tim8 CG14786-RA CG5808 bmm P5CDh1 CG4074 CG10803 kay CG11808 Swt1 Thd1-RA LysRS ArgRS Stat92E mys CG14764
Pde9 CG1806 Rad1 tara ZnT63C CG6574 Hr39 Spn88Ea Cdk9 fra CD98hc CG14762-RA ush CG8003 glo HDAC1 Girdin CG12950-RA Ice2 brk Klp10A PolI p115 CG14990-RA RpL26
Lap1 Setx Sgs8 Syx17 CG6685 Plc21C Cyt-c-p CG8281 CG12159-RA CG17230 Cse1 RpL27A l(3)73Ah JMJD6 REG retm Abd-B CG12237 pyd-RJ plx mRpS16 RpLP0-like Idh3g Tango2 sals
hang Prosalpha3 Clc Bro Odj CG1275 Eato Sema2a CG31036 Alg9 Pabp2 Pex10 p53 stl Gpi1-RA Tango5 CG13748 Rpt3R CG7376 pnut Alr CG43783 CG14610 CG13002 Ube4B
CG30427-RC mu2 MED25 GATAd Cyp4e2 Galphas CG34313 CG4856 Polr3A Tsp3A CG14711 fkh RpS14b RpL10Ab CG2004 CG3061 Plp CG33474 Orc1 spin CG43346 Agps Vps51 CG34396 CG11357
regucalcin-RD CG2246 CG12773 bur-RA Naa15-16 fmt Nuak CG7130 CG3776 HDAC4-RB MRG15 Nipped-A jvl mRpL46 CG11617 mri CCT3 Glyat Rtc1 MED21 Marc Acat2 yem mRpL50 CG32767
morgue mRpL14 C3G tlk-RC CG46303 Mkp Gcna Bap60 put Rpt4 CG6984 vers CG3520 CG16896 CG15767 AP-1sigma Atac1 Reck CG10948-RB Dcps Cul2 Gnpat CG15742-RC CG7477 Vrp1
mus302 CG7024 Khc ScsbetaA Remo eIF1 CG32573-RA CG6015 CG10286 CG6885 atl fipi Vha100-2 Claspin cg PolD3 fs(1)h neb SNRPG CG12896 l(2)gl Ice1 CG31495 Zip102B SCCRO4
CG2540 twr tou CG13390 CG11089 Coa7 CG8726 waw Gas41 EloB Ada3 CG17343 Sps1 Cks85A SmydA-8 CG2818 mRpL15 CG17612 CG7987 aKap4 Panx Cdc50 Poc1 CG14435 CG11873-RA
LSm-4 CG14446-RA beta-Spec Pldn Rsph3 Atg3 Prx6a CDK2AP1 CG7071 Tim9b vir Pcyt1 CG7099 CoRest msn mtDNA-helicase CG15561 c11.1 CG12010-RB Btnd Aldh7A1 Ulp1 IPIP XRCC1 Stt3B
Nup93-1 CG10866 put-RA CG14210 CG3309 Teh1 CG14966 COX7CL CG5180 gce CG13284 CG12301 SPoCk eIF4A tws Nmnat FLASH CG17127-RA bsk CG1529 gbb Ald1 Polr3C Grip75 Cap-H2
Evi5 CG11030 CG32579 scramb1 Nup62 CG4627 fs(1)Yb Ost48 eIF2Balpha Polr2B Osi10a pck CG42371 Lnpk Vps24 Drat Myo95E CG31033-RB CG6482 fs(1)M3 Ino80 mld-RA mld par-6 GlcAT-S
Task7 Appl Wdr82 CG14434 sli CG42381 Pak CG12128-RA Mpc1 RpS25 CG10195 CG4553 Gapdh1 Srp54 Ank2-RH CG1172 lsn BcDNA.GH09358 CG7878 Mob2 pcm osa sr CG7914 CG6001
Trap1 toc-RF SF2 COX5A CG11906 Gint3 mRpL33 CG12321 mus301 Skp2 Ibf1 l(1)G0289 CG32091 Sans Ptpmeg CG11961 CG33465-RB Yip1d1 csw CG31810 Ada2a Snx6 Rexo5 Srp9 CG32264-RB
Sry-alpha CG14929-RA Sym sax-RB Spn77Bb 140up Gcn2 Prip Nadsyn Saf6-RA beat-Ia-RA CG13775-RA capu nonA-l CG11828 Caf1-180-RB Rheb CG12541 tty CG32221 PIG-H CG14359-RA mip130 Dlip1 CG18815-RA
CadN CG1847 CG10376 Mrtf-RC grp CG11975 CG30103 Cka CG9480 Patj ctp CG18213 Sirt4 sina ND-B18 Uba5 CG12016 CG1677 simj bab2 magu Bet3 CG5861 qkr58E-1 mRpL39
rho-7 Rbbp5 pho Cisd2 CG8814 Mgat4a Hmgcl Mesh1 RpS14a CG18004 CG6845 Dyb-RC Dmtn Dna2 FBXO11 kto CG14442-RA Yif1 MED4 Proc-R Fbl6 CG4287 CG10602 Nepl8 Opa1
CG15024 Cdc2rk Ubr1 CG1662 Setd3 RanBP3 Mcr l(3)mbn elm CG8837 CG15279 CG10343 ACXD eEF5 CG4610 Spt-I CG34408 rngo Xpd l(2)k05819-RB CG11403 tth abs ctrip CG32195
eIF4G2 CG32164-RA mura-RC CG17562 Vinc CG14244 CG17754 CG13084 RpS24 Cog2 Nca Ptp52F CG5558 hppy MED30 CG13445 Pka-C1 wge mRpS30 RpL23A Tnks SmB Dpit47 EMC10 Zip99C
Ubi-p63E CG33295 NaCP60E oc CG2006 Fen1 CG8249 Arpc3B CG4949 CG10445 lute GatB CG33272 Nct RpL6 CG17636 Atg14 Ucp4A Srp54k AP-1sigma-RA Mettl14 RpL34a CG15356-RA Vha13 Spn88Eb
Snrk CG6933 nmo CG15308 Srrm1 nolo Ssdp-RB pr Mdh1 CG2685 CG14212-RA CG1116 CG4496 koi Pp1-87B fwe CG6602 comt Vav Smyd5 Alg3 pck-RC Acbp1 Brd8 ItgaPS5
Pex23 Ing5 CG1801 Cp7Fc tacc-RE mfrn E(var)3-9 Neb-cGP Dph2 CG42268 CG5885 Acer z Nnk CG2656 NAT1 pn Rbf2 CG33635 Rrp4-RA PIG-Q mrn CG13667 CT19744 Nt5b
CG14764-RA fws snRNP-U1-70K Polr2J D1 Mhcl TTLL5 geminin Sec24AB Tom40 CG31381 CG12659 CG42307 CG9330 CG7966 galectin-RA Syp emb CG8446-RE RpL12 CG5388 eas ATP7 Top2 mRpS11
Pbp49 CG2794 CG14696 CG15117-RC koko-RF CG33203 Eph mgr CG32016-RC arx lmgB Plekhm1 wake CG9098 CG6180 14-3-3epsilon trc CG8927 CG8545 MFS16 GlyRS Orp8 CG4615 Haspin Ccdc85
shtd MICU1 Ets97D Xport-B CG34005 Npc2e HP5 Arf1 CG3163 CG31368 Art4 regucalcin CG17883 CG5134 Rae1 CkIIalpha-i3 CG34005-RA Dronc Tango10 Rop CG33260-RC CG42445 Sap-r CG42336 RpL13
Chmp1 Cbp20 CG7239 CG1738 CG5554 Uba4 Cf2 CG10077 CG4238 Spc25 CG34213-RA Septin5 e(r) Naa60 CG45099 Not1 CG32264-RF CG10631 Cortactin Xpac Dlg5 CG7920 CG4860 Ada CG34132
Su(var)3-3 CG31798 flfl mRpL10 abitram Lrr47 CG10731-RA CG9360 Cep97 Oat hebe CG3368 CG15701 mRpL1 CG6922 Tusp-RC Hacl HIPP1 Spn orb-RA Past1-RB CG4991 CG11123 Cyt-c1 CG11563
CG13623 l(2)10685 polybromo ATPsynbeta Pep CG14200-RA Cbp80 sced bocks CG13751 Pfdn6 Cda5 CG34359-RC Bsg CG6465 BuGZ gpp CG9795 Tbcc Brr2 CG9599 twin mbf1 btz CG7011
CG13667-RB RpS3A zpg UK114 HisCl1 CG16812 CSN6 eag spdi CG12258 CG8677 Marf vap Naa20A homer LSm1 CG11857 KFase CG7227 Vps35 Rab10 CG12929 pnt eIF2Bgamma RpL28
Pgant7 nesd Trpm CG17593 Cp7Fc-RA CG16721 Vps45 Ars2 Sqor Rab30 CG14613 CG11980 NdufV3 CG15892 CG9626 Fancm IscU CG8314 Vps36 tsh dah Mo25 Snap29 CG3358 CG31075
Xrp1 Diedel Taf8 CG14710 mRF1 Tfb5 Naprt RIOK2 Stip1 CG12211 CG10209 mirr ABCD CG15535 CG6443 CG13344 Cht2 HisRS IntS8 CG13689 Eb1-RA Manf Nacalpha CCS-RA CG10962
CG31279-RB CG14227 CG30156 nmdyn-D6 Seipin IntS6 Rok par-1 CG2201 CG14764-RB P5cr-2 CaMKII tkv-RC Hpr1 ftz-f1 PolG2 CG12047 CG4975 Shmt CG42535-RA phtf bys CG11779-RA CG32452 CG8142
Deaf1 hyd Afg3l2 PAN3 Abl Wnk mth Dus4 ND-19 l(1)10Bb CG16700 Roe1 CG9577 Ufm1 PRL-1 Trf4-1 Klp3A Targ3 CG14907 del tyf stc udd CG1943 Tmtc3
CG5846 Irp-1B mago Oda CG9663 wdn qm NTPase CG2129 PIG-N CG11790 CG16952 Fibp Sf3b1 Smg5 scu CG30349 CG44194 CG7326 CG33303-RA CDase CG8191 CG7460 Nt5c EMC7
CG10383 Ubi-p5E CG30377 CG8915 Nufip CG12065 rux mthl9 Orc4 l(3)82Fd-RG Lrpprc2 CG11200 skl mrva eIF1A

Transcription factor: msl-1 (male-specific lethal 1)
